Organism: Homo sapiens
Source: Enrichr library HuBMAP ASCTplusB augmented 2022
Set type: marker genes of a cell type
Resource: https://hubmapconsortium.github.io/ccf-asct-reporter/

Genes (103):
- BTN3A1 (butyrophilin subfamily 3 member A1)
- DYSF (dysferlin)
- JAG2 (jagged canonical Notch ligand 2)
- ERBB4 (erb-b2 receptor tyrosine kinase 4)
- OTUB2 (OTU deubiquitinase, ubiquitin aldehyde binding 2)
- NRP1 (neuropilin 1)
- OPN3 (opsin 3)
- MIB2 (MIB E3 ubiquitin protein ligase 2)
- ZNF677 (zinc finger protein 677)
- EMCN (endomucin)
- CLGN (calmegin)
- POSTN (periostin)
- ZFTA (zinc finger translocation associated)
- FOXM1 (forkhead box M1)
- NYNRIN (NYN domain and retroviral integrase containing)
- ZMAT4 (zinc finger matrin-type 4)
- NOTCH1 (notch receptor 1)
- ENTREP2 (endosomal transmembrane epsin interactor 2)
- RNF144A (ring finger protein 144A)
- NUSAP1 (nucleolar and spindle associated protein 1)
- CFAP70 (cilia and flagella associated protein 70)
- NELL2 (neural EGFL like 2)
- ITGA8 (integrin subunit alpha 8)
- RTEL1 (regulator of telomere elongation helicase 1)
- RP1-27O5.3
- NPR3 (natriuretic peptide receptor 3)
- USF1 (upstream transcription factor 1)
- C5orf34 (chromosome 5 open reading frame 34)
- ESRRG (estrogen related receptor gamma)
- PCDH10 (protocadherin 10)
- ZNF280B (zinc finger protein 280B)
- COL15A1 (collagen type XV alpha 1 chain)
- MAL2 (mal, T cell differentiation protein 2)
- PLCL2 (phospholipase C like 2)
- EPHB2 (EPH receptor B2)
- PAM (peptidylglycine alpha-amidating monooxygenase)
- NTNG1 (netrin G1)
- RSRC1 (arginine and serine rich coiled-coil 1)
- GINS2 (GINS complex subunit 2)
- SULT1C4 (sulfotransferase family 1C member 4)
- ARMH4 (armadillo like helical domain containing 4)
- HMGB3 (high mobility group box 3)
- EBP (EBP cholestenol delta-isomerase)
- JRK (Jrk helix-turn-helix protein)
- MEIS1 (Meis homeobox 1)
- ZNF367 (zinc finger protein 367)
- SGSM3 (small G protein signaling modulator 3)
- RRM2 (ribonucleotide reductase regulatory subunit M2)
- EMC10 (ER membrane protein complex subunit 10)
- EPCAM (epithelial cell adhesion molecule)
- SLFN12 (schlafen family member 12)
- AGPAT4 (1-acylglycerol-3-phosphate O-acyltransferase 4)
- SQLE (squalene epoxidase)
- FOLR1 (folate receptor alpha)
- TMEM139 (transmembrane protein 139)
- TROAP (trophinin associated protein)
- PLEKHG5 (pleckstrin homology and RhoGEF domain containing G5)
- EDNRA (endothelin receptor type A)
- VSTM4 (V-set and transmembrane domain containing 4)
- CDC6 (cell division cycle 6)
- BSPRY (B-box and SPRY domain containing)
- FREM1 (FRAS1 related extracellular matrix 1)
- NBPF15 (NBPF member 15)
- KDM4D (lysine demethylase 4D)
- CPE (carboxypeptidase E)
- SPAG5 (sperm associated antigen 5)
- JUN (Jun proto-oncogene, AP-1 transcription factor subunit)
- AZIN1 (antizyme inhibitor 1)
- RP11-27I1.4
- HVCN1 (hydrogen voltage gated channel 1)
- MATN2 (matrilin 2)
- TRMT10A (tRNA methyltransferase 10A)
- STRIP1 (striatin interacting protein 1)
- ANXA6 (annexin A6)
- DDIAS (DNA damage induced apoptosis suppressor)
- ILDR2 (immunoglobulin like domain containing receptor 2)
- COL14A1 (collagen type XIV alpha 1 chain)
- LMNB1 (lamin B1)
- LTBP1 (latent transforming growth factor beta binding protein 1)
- LAMA4 (laminin subunit alpha 4)
- LGR5 (leucine rich repeat containing G protein-coupled receptor 5)
- FAM174B (family with sequence similarity 174 member B)
- TK1 (thymidine kinase 1)
- ZFP69B (ZFP69 zinc finger protein B)
- QNG1 (Q-nucleotide N-glycosylase 1)
- SLC47A2 (solute carrier family 47 member 2)
- PTPRZ1 (protein tyrosine phosphatase receptor type Z1)
- PSD3 (pleckstrin and Sec7 domain containing 3)
- MMP7 (matrix metallopeptidase 7)
- TRIL (TLR4 interactor with leucine rich repeats)
- DCLK1 (doublecortin like kinase 1)
- CNTN1 (contactin 1)
- PTGS1 (prostaglandin-endoperoxide synthase 1)
- SLC27A6 (solute carrier family 27 member 6)
- CDS1 (CDP-diacylglycerol synthase 1)
- DNAI7 (dynein axonemal intermediate chain 7)
- RAD51AP1 (RAD51 associated protein 1)
- UPF1 (UPF1 RNA helicase and ATPase)
- FBN2 (fibrillin 2)
- MAD2L1 (mitotic arrest deficient 2 like 1)
- MRC2 (mannose receptor C-type 2)
- CDH1 (cadherin 1)
- SYT11 (synaptotagmin 11)

Set: Luminal Epithelial cell - Uterus
